Gene set: csnk1db
Species: Danio rerio
Database: FishEnrichr library GO Biological Process 2018
Set type: genes annotated to a Gene Ontology biological process

Genes (31):
- camk1db (calcium/calmodulin dependent protein kinase IDb)
- mboat4 (membrane bound O-acyltransferase domain containing 4)
- pdpk1b (3-phosphoinositide dependent protein kinase 1b)
- prkcda (protein kinase C, delta a)
- csnk1g1 (casein kinase 1, gamma 1)
- pkn1a (protein kinase N1a)
- prkcha (protein kinase C, eta, a)
- camk1da (calcium/calmodulin dependent protein kinase IDa)
- sgk2b (serum/glucocorticoid regulated kinase 2b)
- si:ch211-183d21
- chuk (component of inhibitor of nuclear factor kappa B kinase complex)
- bsk146 (brain specific kinase 146)
- mknk1 (MAPK interacting serine/threonine kinase 1)
- uhmk1 (U2AF homology motif (UHM) kinase 1)
- prkchb (protein kinase C, eta, b)
- csnk1da (casein kinase 1, delta a)
- pkn2
- ttbk1b (tau tubulin kinase 1b)
- cdc7 (cell division cycle 7 homolog (S. cerevisiae))
- prkcdb (protein kinase C, delta b)
- pkn3 (protein kinase N3)
- unm_sa1261 (un-named sa1261)
- naa10 (N-alpha-acetyltransferase 10, NatA catalytic subuni)
- camk4 (calcium/calmodulin dependent protein kinase IV)
- pdpk1a (3-phosphoinositide dependent protein kinase 1a)
- mast2 (microtubule associated serine/threonine kinase 2)
- stk32a (serine/threonine kinase 32A)
- ttbk1a (tau tubulin kinase 1a)
- mast3b (microtubule associated serine/threonine kinase 3b)
- pkn1b (protein kinase N1b)
- sgk2a (serum/glucocorticoid regulated kinase 2a)
